Organism: Homo sapiens
Source: SynGO expert annotations, shown on human orthologs

Genes annotated directly (1):
- STX1B (syntaxin 1B): (Intact tissue, Cultured neurons, Genetic transformation, Antibody, Electron Microscopy, Whole-cell patch clamp, Electrophysiology, Western blot) PMID 24587181

Further genes annotated to more specific terms (5):
CPLX2 CPLX3 CPLX1 RAB3A VAMP1

Synaptic term: synaptic vesicle fusion to presynaptic active zone membrane
Identifier: GO:0031629
Parent terms: under synaptic vesicle exocytosis
Child terms with annotated genes: regulation of synaptic vesicle fusion to presynaptic active zone membrane (5)
